GO term: mRNA stabilization
Species: Bos taurus
Database: Gene Ontology annotations
Description: Prevention of degradation of mRNA molecules. In the absence of compensating changes in other processes, the slowing of mRNA degradation can result in an overall increase in the population of active mRNA molecules.
Identifier: GO:0048255
Parent terms: is a regulation of mRNA stability; is a RNA stabilization; is a negative regulation of mRNA catabolic process
Child terms with annotated genes: CRD-mediated mRNA stabilization (8); 3'-UTR-mediated mRNA stabilization (9)
Aspect: biological process
Evidence codes: IBA biological aspect of ancestor; IEA electronic annotation; ISS sequence or structural similarity

Genes annotated directly (8):
- TENT5B (terminal nucleotidyltransferase 5B): involved in, IBA
- VIP (vasoactive intestinal peptide): involved in, ISS
- TENT5C (terminal nucleotidyltransferase 5C): involved in, IBA; IEA
- YBX1 (Y-box binding protein 1): involved in, ISS
- DND1 (DND microRNA-mediated repression inhibitor 1): involved in, IBA
- MEIOC (meiosis specific with coiled-coil domain): involved in, IBA; IEA
- ZC3H14 (zinc finger CCCH-type containing 14): involved in, ISS
- TENT5D (terminal nucleotidyltransferase 5D): involved in, IBA

Genes annotated directly: involved in, IEA (16):
- AXIN2 (axin 2)
- CRYZ (crystallin zeta)
- E2F1 (E2F transcription factor 1)
- ELAVL1 (ELAV like RNA binding protein 1)
- FAM76B (family with sequence similarity 76 member B)
- IKBKE (inhibitor of nuclear factor kappa B kinase subunit epsilon)
- LARP1 (La ribonucleoprotein 1, translational regulator)
- METTL14 (methyltransferase 14, N6-adenosine-methyltransferase non-catalytic subunit)
- NOCT (nocturnin)
- NRDE2 (NRDE-2, necessary for RNA interference, domain containing)
- PRRC2A (proline rich coiled-coil 2A)
- QKI (QKI, KH domain containing RNA binding)
- THRAP3 (thyroid hormone receptor associated protein 3)
- TRAF2 (TNF receptor associated factor 2)
- TRAF3IP2 (TRAF3 interacting protein 2)
- TRAF5 (TNF receptor associated factor 5)

Further genes annotated to more specific terms (15):
ADARB2, ANGEL2, CSDE1, DHX9, ELAVL4, HNRNPD, IGF2BP1, IGF2BP3, NICOL1, PABPC1, RBM47, SYNCRIP, TARDBP, TIRAP, ZFP36
